GO0003007 heart morphogenesis
Mus musculus, miEAA, miRWalk GO mature

microRNAs (32):
- mmu-miR-17-5p
- mmu-miR-9-5p
- mmu-miR-137-3p
- mmu-miR-29b-3p
- mmu-miR-122-5p
- mmu-miR-340-5p
- mmu-miR-20b-5p
- mmu-miR-181a-5p
- mmu-miR-758-3p
- mmu-miR-1a-3p
- mmu-miR-26a-5p
- mmu-miR-182-5p
- mmu-miR-425-5p
- mmu-miR-7b-5p
- mmu-miR-324-3p
- mmu-miR-125b-5p
- mmu-miR-541-5p
- mmu-miR-16-5p
- mmu-miR-466h-5p
- mmu-miR-190a-5p
- mmu-let-7b-5p
- mmu-miR-326-3p
- mmu-miR-93-5p
- mmu-miR-34b-5p
- mmu-miR-150-5p
- mmu-miR-29a-3p
- mmu-miR-297a-5p
- mmu-miR-362-5p
- mmu-miR-324-5p
- mmu-miR-153-3p
- mmu-miR-363-3p
- mmu-miR-15a-5p
